establishment of planar polarity involved in nephron morphogenesis
Danio rerio, Gene Ontology annotations

Coordinated organization of groups of cells in the plane of an epithelium that contributes to the shaping of a nephron.

Identifier: GO:0072046
Parent terms: is a establishment of planar polarity; part of nephron morphogenesis
Aspect: biological process
Evidence codes: IMP mutant phenotype

Genes annotated directly (1):
- upk3b (uroplakin 3b): acts upstream of or within, IMP PMID:22848617
